Transcription factor: HSF5 (heat shock transcription factor 5)
Species: Homo sapiens
Database: ChEA3 tissue library, lung
Content: genes co-expressed with the factor in samples of this tissue

Co-expressed genes (300):
RP11-680G24.1, RP11-510I21.1, RP5-934G17.6, C11orf42, RP11-584P21.4, AC124914.3, CTD-2561J22.3, RP11-60C6.5, IL6STP1, MTCO3P43, NRBF2P5, NAP1L1P2, BMPR1AP2, RP11-397P13.6, RP11-10L12.2, RP11-589M4.4, AC136352.3, SDAD1P2, SNHG28, ATP8A2P2, RP11-488L18.1, RP11-261C10.7, FTH1P11, FSD2, SERINC4,
GGTLC2, MRPL37P1, LLNLF-173C4.1, YES1P1, CDSN, AC011295.1, CH17-125A10.1, AC012358.4, TPI1P3, PGAM1P11, FABP5P11, ABC13-47656900H15.1, SYS1-DBNDD2, FCGR2A, GPR15LG, RP11-69M1.3, RP11-668G10.2, ACSM5, OVCH1, TLE1P1, RP11-51L5.7, SLC16A6P1, HSP90AB3P, NBPF25P, RASA4DP,
UNC93B6, CHRNA6, GTF2IRD2P1, RP11-51L5.5, RP11-45M22.4, RP4-734P14.4, KRT8P33, MIA2, TMEM239, CDS2, DSC1, PLGLB1, ACTG1P9, RPL23A, INSL6, HCN1, NPM1P14, PPP1R27, AC007041.2, AC027612.3, LDHAL6A, RP11-181C21.4, DHX58, MAP4K2, THAP12P7,
AC138517.6, XAGE2, RPL24P4, MYH3, LRFN3, KCTD7, NMRK1, DLGAP1, RNF5P1, AC009299.5, IPO8P1, EEF1A1P11, RLIMP1, ZNF235, RP11-46A10.6, RIPK3, ZNF615, TLL2, ZNF213, ZNF831, ATP5MK, WBP1, PM20D1, CLRN1, ZNF227,
WDR37, REPS2, KARS1P3, RP11-849F2.10, TMEM170A, PIGC, OTUD6A, GAPDHP73, SNHG32, ABHD13, KIF16B, AL078584.1, GPS2P1, EIF4A2, TEX101, SHCBP1L, FBXW2, FOXO3B, RP11-291L22.9, NLRP6, GRID2IP, C19orf48P, TMC5, ANAPC1P1, H3-7,
HSD17B8, GAREM2, COG8, C2orf42, TRO, RP11-497H16.7, PMS2P9, MAP4K1, AC025335.1, ARHGAP9, C19orf44, USF3, ATP5PDP4, NOA1, ZNF540, KCNG3, CCAR1, RP11-848P1.9, NELFCD, INPP5J, HERC3, SERHL2, SCAND3, HIGD1A, FAM27E3,
SHLD2P1, RP11-371E8.4, VWA2, SETP5, ABCF3, RABGGTB, PTGES3P1, TBC1D22B, PTGDR, ZNF75A, ANKRD44, RP4-701O16.5, PCDHB11, EDA, VPS33A, FAM120AOS, GNL3, RP11-701H24.9, APBA1, STK10, RP11-274B21.3, NAAA, TEP1, FLACC1, TPMTP1,
HSPA8P18, NFATC2, FLT3, SYCP1, SLC17A7, SCML4, AGXT, MIER1, KLRG1, TUBGCP4, NCR1, PIK3R5, PSTPIP1, PABIR1, DUSP8P5, GAB3, FCRL3, MLANA, APOC1P1, GVINP1, PRKACB, FAM153A, ISLR2, ZNF253, COX18,
NOP56, SPN, ARHGAP15, AOAH, FCRL6, DOCK8, ARHGAP30, MAST3, SETDB2, MR1, RP11-444E17.6, MSMP, TG, MTCO1P2, KISS1R, CSKMT, FCMR, CELF2, STAT4, GPR174, TRAF3IP3, PARP8, RP11-75L1.2, AIRIM, GSTK1,
IPCEF1, RBMX, CCDC60, ZAP70, SAMD3, FYB1, RNF8, SGK3, TANGO2, CEP78, KLF12, PATL2, EID3, STK4, FAM178B, RP11-385D13.1, BCL11B, MAP2K4, PTPRC, GRK4, GS1-124K5.2, THAP6, PVRIG, GALNT17, CLEC2D,
MED28, CD3E, IKZF1, AQP11, ARRDC2, SEPTIN1, KLRD1, IGKV5-2, ZFAND4, MORN2, MBP, ZNF80, TRAC, ZNF77, RP11-52B19.10, PTPRCAP, CD37, BCKDHB, ITGA4, POGLUT1, CD8B, HCST, LCK, PRKCQ, RGPD1,
HERPUD2, CD5, DDI2, GZMM, TAF1D, CORO1A, SNX20, CERS5, C16orf54, CD3G, CPQ, HSPE1P10, SLFN12L, SLAMF7, APIP, SKAP1, SELPLG, ZNF319, TRIM23, LIME1, SLA, RAC2, MYL10, IL10RA, KLRK1
